abolished mitotic spindle pole body separation
Schizosaccharomyces pombe, PomBase single-locus phenotype annotations

A cellular process phenotype observed in the vegetative growth phase of the life cycle in which duplicated mitotic spindle pole bodies do not separate.

Identifier: FYPO:0001734
Synonyms: mitotic SPB separation abolished; mitotic spindle pole body separation abolished; spindle pole body separation abolished during vegetative growth
Parent terms: is a abnormal mitotic spindle pole body separation

Genes whose perturbation gives this phenotype (4):
- plo1 (Polo kinase Plo1): plo1+ (wild_type, Overexpression, microscopy) PMID:7744248
- alp7 (kinetochore-associated protein Alp7): alp7+ (wild_type, Overexpression, cell growth assay) PMID:17579515
- alp14 (microtubule polymerase alp14): alp14-1270 (unknown, Not assayed or wild type, microscopy) PMID:11432827
- cdc11 (SIN component scaffold protein cdc11): cdc11-119 (unknown, Not assayed or wild type, microscopy) PMID:20967237
